# Dmap1 (DNA methyltransferase 1-associated protein 1)

Organism: Mus musculus
Source: ChIP-Atlas target genes
Method: ChIP-seq peaks within 1 kb of the transcription start site, averaged over public experiments; at most 1,000 genes are listed

Genes ranked by mean peak score (406):
Sfi1, Sspn, Nop58, Tcte3, Dynlt2a2, Ermardl1, Dynlt2a3, Gm3739, Ermard, Ermardl2, Aen, Yars1, S100pbp, Trmt61a, Gm3752, Zfp985, Bax, Chtop, Gm2237, Zfp959, Srd5a1, Nsun2, Slc75a1, Trip4, Gm9805,
Hjurp, A730008H23Rik, Wdr4, Rita1, Ddx54, Cdk5rap1, Gar1, Ndufaf7, Mettl1, Eef1akmt3, Cebpz, Ube2q1, Zfp991, Nol8, Iars1, Cenpp, Polr3b, Rnps1, Ints7, Dtl, Zfp982, Sugp2, Oat, Nubp1, Armc6,
Tma16, Slc15a4, Rnf32, Cand1, Atp5f1e, Gm3005, Ddx55, Cmss1, Bnip1, Rnf6, Ivns1abp, Urgcp, Brca2, Birc5, Gnpat, Gas2, Fancf, Fsaf1, Srpra, Rpl21, Foxred1, Tomm70a, Rps27l, Naca, AW209491,
Mthfd1l, Larp1, Anapc15, Pex14, Heatr1, Kdsr, Wiz, Tfpt, Prpf31, Wdr43, Napepld, Mrto4, Mcm3, Itsn1, Hexim2, Emc1, Ddx18, Cryzl1, Sf3b3, Selenos, Ppp6r3, Morf4l1, Frg2f1, Foxj3, Cog4,
Rsrc1, Cct4, Tmem97, Sugct, Mplkip, Mrpl15, Gga2, Sec62, Kif20a, Brd8, Tex10, Naa40, Snx5, Mgme1, Trmo, Ing5, Caprin1, Rsrc2, Psmb5, Polr1b, Nup93, Kti12, Kntc1, Aspscr1, Trim59,
Tpst1, Kifc5b, Ythdf2, Utp25, Thg1l, Tbrg4, Rbm33, Mdh1b, Fastkd2, Ebna1bp2, Dusp12, Cfap57, Trim33, Mettl25, Ccdc88c, Ccdc59, Trim37, G2e3, Dnph1, Phlda3, Fam162a, Mix23, Canx, Rnf17, Pes1,
Mrpl58, Zfp981, Wdr36, Pmf1, Kif20b, Zfp1001, Ddx39a, Cox5a, Cad, Abraxas1, Zzz3, Zfp148, Pinx1, Ctps1, Cers4, Tsacc, Cct3, Tbc1d2, Snrpd1, Slc25a29, Rexo5, Rdh14, Rangap1, Mtx2, Eri2,
Dars1, Cdk11b, BC003965, Ckap5, Aspm, Riok2, Pfas, Eftud2, Dcaf11, Dnaaf19, Rps17, Rpl14, Pemt, Zscan18, Rps5, Ints12, Gstcd, Eif2s1, Atp6v1d, Rps19, Pdzd11, Kif4, Ccz1, Wdfy1, Seh1l,
Scamp3, Mrpl39, Mrpl30, Mitd1, Gm3264, Tyw5, Tyw3, Maip1, Cryz, Tsr1, Sgsm2, Ccng1, Zfp960, Uspl1, Tatdn3, Srsf10, Rfc1, Nsl1, Gtse1, Dgcr8, Rps6, Rpl12, Lrsam1, Dennd6a, Ubap2,
Slc30a7, Mtbp, Mrpl13, Hspa9, Extl2, Eif3a, Clns1a, Tnks2, Tex30, Mars1, Srsf1, Ppp1r10, Pbk, Mrps18b, Phf5a, Rmp64, Kctd9, Gjc1, Cdca2, Aco2, Pms2, Nol12, Gm51425, Eno1, Aimp2,
Tmed7, Tefm, Nasp, Eif1a, Ebpl, Ckap2, Atp5mj, Zfp523, Ing3, Cep43, Atf6, Zscan25, Topbp1, Snrpf, Rnmt, Nars1, Hnrnpa2b1, Mims1, Eif5, Arid4a, Svop, Nat10, Mia3, Rrs1, Kdm5a,
Kctd5, Tbcd, Mien1, Ipo9, Cflar, Cct2, Supv3l1, Rnpc3, Ppp1r15b, Hspg2, Cenpf, Aunip, Tomm20, Scamp2, Kif15, H2bc12, H2ac12, Chrac1, 1110059G10Rik, Hnrnpa1, Cbx5, Xrn1, H4f16, Gm38396, Elk4,
Cbln1, Xrn2, Rrm1, Rps3a1, Lsm2, Fignl1, Cars1, Nle1, Polr2d, Drc8, Xrcc5, Pskh1, Pkm, Nop2, Mms22l, Kmt5b, Zfp106, Ptma, Ppan, Mrpl27, Eme1, Topors, Tzmp1, Rpl34-ps1, Rpl34,
Pet117, Mcm6, Kat14, Dhcr24, Arhgap11a, Snrpa1, Gtpbp10, Exosc6, Prpf19, Ppat, Paics, Nuf2, Psmc3, Ubac2, Ipo7, Sf3a1, Ccdc157, Zpbp, Zfp600, Zfp110, Lrrc58, Iws1, Arl14ep, Tpp2, Rpl27,
Otud4, Osgep, Slc61a1, Cstf3, Cdk4, Apex1, Suz12, Mrps30, Kpnb1, Atxn2l, Armh3, Anapc10, Abce1, Slc12a8, Naa25, Eef1a1, Abhd10, Ywhae, Ppm1f, Gorasp2, Stt3b, Psat1, Lipt2, Agbl5, Wee1,
Sgtb, Nln, Crebzf, Smarcad1, Zfp266, Trmt2a, Sco2, Ranbp1, Nup205, H2bc24, H2bc23, H2ac24, H2ac23, Rmnd1, Riox2, Clptm1l, Dcph1, Polr3f, Nup42, Gtf2a1, Dzank1, Chmp6, Tgfbrap1, AI597479, Vmac,
Ndufa11, Dhx30, Tsnax, Nucleolin, Sf3a2, Plekhj1
